Transcription factor: NAC076 (AT4G36160)
Species: Arabidopsis thaliana
Database: AGRIS AtRegNet

Confirmed direct targets, activated, PMID 25265867 (1):
VND7
